# Telomere Maintenance

Organism: Homo sapiens
Source: miEAA, miRPathDB Reactome mature

microRNAs (35):
hsa-miR-138-5p, hsa-miR-1276, hsa-miR-6745, hsa-miR-652-3p, hsa-miR-4766-5p, hsa-miR-6748-5p, hsa-miR-6839-3p, hsa-let-7e-5p, hsa-miR-3118, hsa-miR-3935, hsa-miR-760, hsa-miR-4483, hsa-miR-24-3p, hsa-miR-363-5p, hsa-miR-133a-5p, hsa-miR-146a-3p, hsa-miR-3940-5p, hsa-miR-346, hsa-miR-1293, hsa-miR-8057, hsa-miR-324-3p, hsa-miR-98-5p, hsa-miR-544b, hsa-miR-6766-5p, hsa-miR-629-5p,
hsa-miR-4507, hsa-miR-5693, hsa-miR-615-3p, hsa-miR-6822-3p, hsa-miR-31-5p, hsa-miR-6802-5p, hsa-miR-193b-3p, hsa-miR-6756-5p, hsa-miR-5004-3p, hsa-miR-34a-5p
